Organism: Homo sapiens
Source: miEAA, NPInter mature

microRNAs (15):
- hsa-miR-135b-5p
- hsa-miR-188-3p
- hsa-miR-21-3p
- hsa-miR-216a-3p
- hsa-miR-296-3p
- hsa-miR-301a-3p
- hsa-miR-3681-3p
- hsa-miR-374c-5p
- hsa-miR-382-5p
- hsa-miR-452-3p
- hsa-miR-4676-3p
- hsa-miR-590-3p
- hsa-miR-655-3p
- hsa-miR-6866-3p
- hsa-miR-892c-3p

microRNA set: Herc3
